ZNF584
Homo sapiens, miEAA, miRTarBase mature

microRNAs (109):
hsa-let-7f-5p hsa-miR-378a-5p hsa-miR-199b-5p hsa-miR-6500-3p hsa-miR-6089 hsa-miR-6779-5p hsa-miR-6785-5p hsa-miR-3927-3p hsa-miR-4716-5p hsa-miR-4781-3p hsa-miR-4701-5p hsa-let-7a-5p hsa-miR-4676-5p hsa-miR-3929 hsa-miR-6799-5p hsa-miR-665 hsa-miR-6134 hsa-miR-1976 hsa-miR-6884-5p hsa-miR-7160-5p hsa-miR-4650-3p hsa-miR-4663 hsa-miR-3614-5p hsa-let-7c-5p hsa-miR-6727-5p
hsa-miR-4790-3p hsa-miR-6499-3p hsa-miR-887-5p hsa-miR-4755-3p hsa-miR-3154 hsa-miR-6086 hsa-miR-197-3p hsa-miR-519e-5p hsa-miR-3664-3p hsa-miR-1273h-5p hsa-miR-4768-3p hsa-miR-383-3p hsa-miR-6858-3p hsa-miR-6883-5p hsa-miR-3689a-3p hsa-miR-654-5p hsa-miR-4478 hsa-miR-4435 hsa-miR-4500 hsa-miR-455-3p hsa-miR-575 hsa-miR-766-3p hsa-miR-6790-3p hsa-miR-3689b-3p hsa-miR-3187-3p
hsa-miR-6788-5p hsa-miR-7106-5p hsa-miR-3925-3p hsa-miR-6747-3p hsa-miR-6880-5p hsa-miR-8077 hsa-miR-4695-5p hsa-miR-6843-3p hsa-miR-6513-5p hsa-miR-6780a-5p hsa-miR-30b-3p hsa-miR-6848-3p hsa-miR-4433a-3p hsa-miR-3689c hsa-miR-4458 hsa-miR-7162-3p hsa-miR-658 hsa-miR-202-3p hsa-miR-648 hsa-miR-411-5p hsa-miR-199a-5p hsa-miR-512-5p hsa-miR-588 hsa-miR-6516-5p hsa-miR-98-5p
hsa-miR-25-5p hsa-miR-433-3p hsa-miR-1825 hsa-miR-6831-5p hsa-miR-3122 hsa-miR-629-3p hsa-miR-450a-1-3p hsa-let-7g-5p hsa-let-7d-5p hsa-let-7i-5p hsa-miR-377-5p hsa-miR-510-5p hsa-let-7e-5p hsa-miR-3913-5p hsa-miR-515-5p hsa-miR-34b-3p hsa-miR-30c-1-3p hsa-miR-30c-2-3p hsa-miR-7107-5p hsa-miR-548s hsa-let-7b-5p hsa-miR-149-3p hsa-miR-1257 hsa-miR-640 hsa-miR-4653-3p
hsa-miR-4302 hsa-miR-1228-3p hsa-miR-6821-3p hsa-miR-26b-5p hsa-miR-4687-3p hsa-miR-1234-3p hsa-miR-485-5p hsa-miR-541-3p hsa-miR-4728-5p
